Therapeutic Target Database, clinical trial target

Drugs by highest clinical status
Phase 2/3: Sepofarsen

Function: Involved in early and late steps in cilia formation. Its association with CCP110 is required for inhibition of primary cilia formation by CCP110. May play a role in early ciliogenesis in the disappearance of centriolar satellites and in the transition of primary ciliar vesicles (PCVs) to capped ciliary vesicles (CCVs). Required for the centrosomal recruitment of RAB8A and for the targeting of centriole satellite proteins to centrosomes such as of PCM1. Required for the correct localization of ciliary and phototransduction proteins in retinal photoreceptor cells; may play a role in ciliary transport processes (By similarity). Required for efficient recruitment of RAB8A to primary cilium. In the ciliary transition zone is part of the tectonic-like complex which is required for tissue-specific ciliogenesis and may regulate ciliary membrane composition (By similarity). Involved in regulation of the BBSome complex integrity, specifically for presence of BBS2, BBS5 and BBS8/TTC8 in the complex, and in ciliary targeting of selected BBSome cargos. May play a role in controlling entry of the BBSome complex to cilia possibly implicating IQCB1/NPHP5. Activates ATF4-mediated transcription.
Class: mRNA target
Synonyms: Cep290; Bardet-Biedl syndrome 14 protein; Cancer/testis antigen 87; CT87; Nephrocystin-6; Tumor antigen se2-2
Gene: CEP290
Target: CEP290 messenger RNA (CEP290 mRNA)
